# late viral transcription

Organism: Sus scrofa
Source: Gene Ontology annotations
Aspect: biological process
Evidence codes: IEA electronic annotation

The transcription of the final group of viral genes of the viral life cycle, following middle transcription, or where middle transcription doesn't occur, following early transcription. Involves the transcription of genes encoding structural proteins.

Genes annotated directly (2):
- MON1B (MON1 homolog B, secretory trafficking associated): involved in, IEA
- CCNT2 (cyclin T2): involved in, IEA

Identifier: GO:0019086
Parent terms: is a viral transcription
